# GOBP_SISTER_CHROMATID_SEGREGATION

Organism: Homo sapiens
Source: MSigDB 2026.2.Hs, GO biological process

sister chromatid segregation

Members (246):
DYNLRB2, CHMP4A, KIF22, INO80, KNL1, SMARCD3, CHMP7, NUP62, TOP2A, ANAPC4, TTN, XRCC3, LATS1, CHMP6, CUL3, NCAPH, MOS, KANSL3, BCL7A, BCL7B, HASPIN, BRD7, DYNLL1, PHF10, PHF13,
TTK, KLHL22, HSPA1A, FBXO5, KATNB1, DRG1, DPF1, RANGRF, ANAPC15, PRAP1, BAZ1B, ANAPC5, FLNA, MISP, ANAPC7, PLK1, DYNLL2, AKAP8, LCMT1, BCL7C, ARID2, RACGAP1, CDC20, CCSAP, MAD2L1BP,
RRS1, NSL1, CENPI, CHMP2B, VPS4A, DYNC1H1, NUMA1, NDC80, SIRT1, SPAG5, KIF25, GOLGA2, SMARCC1, CENPA, CCNB1, SMARCA5, NCAPG, BUB1, CHFR, WRAP73, PRICKLE1, KAT5, CHEK2, DYNC1I2, BECN1,
KANSL1, KNTC1, IK, H3-3B, MZT1, LSM14A, PBRM1, NUSAP1, KIF2A, CDC23, CDT1, RMDN1, TEX14, CDC16, SMARCE1, ZWILCH, ANKRD53, EML4, CHMP4B, KIF2C, SPC24, CHMP1B, VPS4B, KNSTRN, UHRF1,
BUB3, ANAPC2, SMARCA2, PPP1CC, RB1, GEN1, KAT2B, H3-5, ARID1B, CHMP4BP1, PINX1, WAPL, TENT4A, ESPL1, SPICE1, ANAPC1, ARID1A, KMT5A, ARHGEF10, ZNF207, KIF18A, CHMP3, SKA3, MIS12, NAT9,
ATM, CHMP5, KIF3B, MAPRE1, SMARCD2, DYNLT3, MAP10, AAAS, DIS3L2, USP44, SMC2, RMI2, KIF23, BOD1, ZWINT, CDCA8, KIF4A, PIBF1, MAD2L2, SMARCA4, DYNLRB1, UBE2C, RAB11A, SMC3, SMARCB1,
CCDC61, NCAPD3, MAD1L1, SPDL1, TPX2, ACTL6B, TACC3, CDK1, HSPA1B, DPF3, RCC1, TPR, CLASP1, MAD2L1, CENPE, STAG2, KIF14, RIPOR2, H3Y2, MAP9, KIF15, BCCIP, NIPBL, CHAMP1, DCTN2,
DUSP1, ACTL6A, CEP97, INCENP, CDK5RAP2, NSMCE2, MAPK15, PSRC1, DPF2, TUBG2, HECW2, SMARCC2, NEK6, CHMP2A, SPC25, PRP4K, SKA1, CDC27, ABRAXAS2, DLGAP5, TRIP13, CHMP4C, CENPC, BIRC5, H3-3A,
ANAPC11, KIF11, RAD21, H3Y1, CEP192, CLASP2, KPNB1, RAN, CENPF, H3-7, SMC4, DYNC1LI1, NUF2, MAP3K20, NUDC, HNRNPU, NCAPD2, SMARCD1, BUB1B, NCAPG2, KIF18B, EML3, STAG1, SMC1A, CDC6,
PRC1, CHMP1A, ACTB, SKA2, SEH1L, CCDC66, APC, DYNLT1, RIOK2, TOP2B, KIF4B, TUBG1, DYNC1I1, KIFC1, AKAP8L, ABRAXAS1, AURKC, NCAPH2, RHOA, ZW10, AURKB

Exact source: GO:0000819
